Organism: Mus musculus
Source: MSigDB 2026.2.Mm, GO biological process

Members (8):
Ghrl, Oprk1, Opn3, Agrp, Ghsr, Sgip1, Mtor, Npy

Set: GOBP_POSITIVE_REGULATION_OF_EATING_BEHAVIOR
positive regulation of eating behavior
Exact source: GO:1904000
